# chromatin silencing complex

Organism: Caenorhabditis elegans
Source: Gene Ontology annotations
Aspect: cellular component
Evidence codes: ISS sequence or structural similarity

Any protein complex that mediates changes in chromatin structure that result in transcriptional silencing.

Genes annotated directly (1):
- rrp-8 (Ribosomal RNA-processing protein 8): part of, ISS

Identifier: GO:0005677
Parent terms: is a nuclear protein-containing complex
Child terms with annotated genes: eNoSc complex (1)
